Curated Gene Ontology annotations of one organism
Evidence codes: ISS sequence or structural similarity

mitochondrial inner membrane (cellular component, GO:0005743)
- cob (Cytochrome b): located in, ISS

Organism: Akanthomyces muscarius
